# PMC3470785-NIHMS377161-supplement-10.pdf-0-RUNX3 RUNX3

Organism: Homo sapiens
Source: Enrichr library Rummagene transcription factors
Set type: gene sets mined from supplementary tables of open-access papers
Resource: https://rummagene.com/

Genes (30):
- AKR1B10 (aldo-keto reductase family 1 member B10)
- AKR1B15 (aldo-keto reductase family 1 member B15)
- CBL (Cbl proto-oncogene)
- CCND1 (cyclin D1)
- CCND2 (cyclin D2)
- CCR7 (C-C motif chemokine receptor 7)
- CTNNB1 (catenin beta 1)
- DDX6 (DEAD-box helicase 6)
- EGR1 (early growth response 1)
- ELANE (elastase, neutrophil expressed)
- ERAS (ES cell expressed Ras)
- ERG (ETS transcription factor ERG)
- FOXA1 (forkhead box A1)
- GOLGA5 (golgin A5)
- HMGA1 (high mobility group AT-hook 1)
- ITGB1 (integrin subunit beta 1)
- MAPK3 (mitogen-activated protein kinase 3)
- MMP12 (matrix metallopeptidase 12)
- PAK1 (p21 (RAC1) activated kinase 1)
- PTEN (phosphatase and tensin homolog)
- RAB15 (RAB15, member RAS oncogene family)
- RAB18 (RAB18, member RAS oncogene family)
- RAB28 (RAB28, member RAS oncogene family)
- RAB4A (RAB4A, member RAS oncogene family)
- RAP2A (RAP2A, member of RAS oncogene family)
- RAP2C (RAP2C, member of RAS oncogene family)
- REL (REL proto-oncogene, NF-kB subunit)
- THRB (thyroid hormone receptor beta)
- TIMP3 (TIMP metallopeptidase inhibitor 3)
- TOM1L1 (target of myb1 like 1 membrane trafficking protein)

Study: PMC3470785
